Relations of Homo sapiens CIMAP2 in curated interaction databases, through Pathway Commons

CIMAP2 interacts with HERC1 (BioGRID) [PMID 33961781]; MMADHC (BioGRID) [PMID 33961781].